# GOBP_CHROMOSOME_CONDENSATION

Organism: Mus musculus
Source: MSigDB 2026.2.Mm, GO biological process

chromosome condensation

Members (46):
- Atf6b (activating transcription factor 6 beta)
- Kdm4a (lysine (K)-specific demethylase 4A)
- Ctps1 (cytidine 5'-triphosphate synthase 1)
- H1f5 (H1.5 linker histone, cluster member)
- Ern2 (endoplasmic reticulum to nucleus signalling 2)
- Cdk1 (cyclin dependent kinase 1)
- Top2a (topoisomerase (DNA) II alpha)
- Nusap1 (nucleolar and spindle associated protein 1)
- Prm1 (protamine 1)
- H1f4 (H1.4 linker histone, cluster member)
- Ncaph2 (non-SMC condensin II complex, subunit H2)
- Acin1 (apoptotic chromatin condensation inducer 1)
- Dffb (DNA fragmentation factor, beta subunit)
- H1f2 (H1.2 linker histone, cluster member)
- Ncaph (non-SMC condensin I complex, subunit H)
- Chmp1a (charged multivesicular body protein 1A)
- Smc5 (structural maintenance of chromosomes 5)
- Akap8l (A kinase anchor protein 8-like)
- H1f9 (H1.9 linker histone)
- H1f0 (H1.0 linker histone)
- H1f7 (H1.7 linker histone)
- Ep300 (E1A binding protein p300)
- Smarca5 (SNF2 related chromatin remodeling ATPase 5)
- Smc4 (structural maintenance of chromosomes 4)
- Ccnb1 (cyclin B1)
- Phf13 (PHD finger protein 13)
- Ncapd3 (non-SMC condensin II complex, subunit D3)
- H1f10 (H1.10 linker histone)
- Fbxo30 (F-box protein 30)
- H1f6 (H1.6 linker histone, cluster member)
- Mcph1 (microcephaly, primary autosomal recessive 1)
- Ncapg2 (non-SMC condensin II complex, subunit G2)
- Smc2 (structural maintenance of chromosomes 2)
- H1f8 (H1.8 linker histone)
- Gper1 (G protein-coupled estrogen receptor 1)
- Prm2 (protamine 2)
- Akap8 (A kinase anchor protein 8)
- H1f1 (H1.1 linker histone, cluster member)
- Ehmt2 (euchromatic histone lysine N-methyltransferase 2)
- Baz1b (bromodomain adjacent to zinc finger domain, 1B)
- Wapl (WAPL cohesin release factor)
- H1f3 (H1.3 linker histone, cluster member)
- Cbx5 (chromobox 5)
- Ncapg (non-SMC condensin I complex, subunit G)
- Kmt5a (lysine methyltransferase 5A)
- Ncapd2 (non-SMC condensin I complex, subunit D2)

Exact source: GO:0030261
